# late viral transcription (GO:0019086)

Organism: Mus musculus
Source: miEAA, GO Annotations indirect mature

microRNAs (12):
- mmu-miR-466i-5p
- mmu-miR-466d-5p
- mmu-miR-466l-5p
- mmu-miR-297a-5p
- mmu-miR-7b-5p
- mmu-miR-24-3p
- mmu-miR-466k
- mmu-miR-223-3p
- mmu-miR-16-5p
- mmu-miR-136-5p
- mmu-miR-340-5p
- mmu-miR-15a-5p
